Organism: Bos taurus
Source: Gene Ontology annotations
Aspect: molecular function
Evidence codes: IBA biological aspect of ancestor; IEA electronic annotation; ISS sequence or structural similarity

Genes annotated directly (3):
- RILP (Rab interacting lysosomal protein): enables, IBA; IEA
- BICD2 (BICD cargo adaptor 2): enables, IBA; IEA
- RAB11A (RAB11A, member RAS oncogene family): enables, ISS

Genes annotated directly: enables, IEA; IBA (8):
DNAH11, DNAH7, DNAH14, DNAH6, DYNC1H1, DNAH2, DNAH3, DNAH1

Genes annotated directly: enables, IEA (5):
DNAH12, DNAH5, DNAH8, DNAH9, DYNC2H1

Genes annotated directly: enables, IBA (5):
- CCDC88B (coiled-coil domain containing 88B)
- RILPL1 (Rab interacting lysosomal protein like 1)
- HOOK1 (hook microtubule tethering protein 1)
- HOOK3 (hook microtubule tethering protein 3)
- RILPL2 (Rab interacting lysosomal protein like 2)

GO term: dynein light intermediate chain binding
Binding to a light intermediate chain of the dynein complex.
Identifier: GO:0051959
Parent terms: is a protein binding
